Organism: Sus scrofa
Source: Gene Ontology annotations
Aspect: molecular function
Evidence codes: IBA biological aspect of ancestor

Genes annotated directly (1):
- THUMPD1 (THUMP domain containing 1): enables, IBA

GO term: protein-tRNA adaptor activity
The binding activity of a protein that brings together another protein and a tRNA, permitting those molecules to function in a coordinated way.
Identifier: GO:0180014
Parent terms: is a protein-RNA adaptor activity
